Organism: Rattus norvegicus
Source: Gene Ontology annotations
Aspect: biological process
Evidence codes: IMP mutant phenotype; ISO sequence orthology

Genes annotated directly (3):
- Fcgr2b (Fc gamma receptor 2B): involved in, IMP PMID:23921129; ISO
- Shisa5 (shisa family member 5): involved in, ISO
- App (amyloid beta precursor protein): involved in, ISO

Further genes annotated to more specific terms (32):
- Agr2 (anterior gradient 2, protein disulphide isomerase family member)
- Atf6 (activating transcription factor 6)
- Atxn3 (ataxin 3)
- Bag6 (BAG cochaperone 6)
- Bcap31 (B-cell receptor-associated protein 31)
- Bok (BCL2 family apoptosis regulator BOK)
- Cav1 (caveolin 1)
- Ddit3 (DNA-damage inducible transcript 3)
- Eif2ak3 (eukaryotic translation initiation factor 2 alpha kinase 3)
- Ern1 (endoplasmic reticulum to nucleus signaling 1)
- Herpud1 (homocysteine inducible ER protein with ubiquitin like domain 1)
- Nck1 (NCK adaptor protein 1)
- Nck2 (NCK adaptor protein 2)
- Pik3r1 (phosphoinositide-3-kinase regulatory subunit 1)
- Ptpn2 (protein tyrosine phosphatase, non-receptor type 2)
- Rnf183 (ring finger protein 183)
- Rnf185 (ring finger protein 185)
- Rnft1 (ring finger protein, transmembrane 1)
- Rnft2 (ring finger protein, transmembrane 2)
- Serinc3 (serine incorporator 3)
- Sgta (small glutamine rich tetratricopeptide repeat co-chaperone alpha)
- Sik2 (salt-inducible kinase 2)
- Sirt1 (sirtuin 1)
- Spop (speckle type BTB/POZ protein)
- Stub1 (STIP1 homology and U-box containing protein 1)
- Tmem259 (transmembrane protein 259)
- Tmem33 (transmembrane protein 33)
- Tmem67 (transmembrane protein 67)
- Tmx1 (thioredoxin-related transmembrane protein 1)
- Ubqln1 (ubiquilin 1)
- Ubqln2 (ubiquilin 2)
- Usp13 (ubiquitin specific peptidase 13)

GO term: positive regulation of response to endoplasmic reticulum stress
Any process that activates or increases the frequency, rate or extent of response to endoplasmic reticulum stress.
Identifier: GO:1905898
Synonyms: positive regulation of cellular response to endoplasmic reticulum stress; positive regulation of ER stress response; positive regulation of response to ER stress; up regulation of cellular response to endoplasmic reticulum stress; up regulation of ER stress response; up regulation of response to endoplasmic reticulum stress
Parent terms: is a positive regulation of cellular process; is a positive regulation of response to stimulus; is a regulation of response to endoplasmic reticulum stress
Regulates: positively regulates response to endoplasmic reticulum stress
Child terms with annotated genes: positive regulation of endoplasmic reticulum unfolded protein response (8); positive regulation of endoplasmic reticulum stress-induced intrinsic apoptotic signaling pathway (10); positive regulation of ERAD pathway (17)
